Cell type: Epicardial cells, Sinus node
Species: Mus musculus
Database: singleCellBase
Papers: Quantitative proteomics and single-nucleus transcriptomics of the sinus node elucidates the foundation of cardiac pacemaking
Tissue: Sinus node

Markers, PMID 31253831 (1):
- Tbx18 Wt1 Rbfox1 Kcnd2 Grip1 Plxna4 Syne2
